# embryonic main segment of Malpighian tubule

Organism: Drosophila melanogaster
Source: Alliance of Genome Resources curated wild-type expression

Third most distal segment of the embryonic Malpighian tubule.

Genes expressed here (35):
- ATPsynG (ATP synthase, subunit G): (embryonic stage 14, RNA in situ); (embryonic stage 16, RNA in situ); 2 more
- btsz (bitesize): (embryonic stage 16, RNA in situ); (embryonic stage 13, RNA in situ); 2 more
- CG10086 (uncharacterized protein): (embryonic stage 14, RNA in situ); (embryonic stage 15, RNA in situ); 2 more
- CG11134 (uncharacterized protein): (embryonic stage 16, RNA in situ); (embryonic stage 13, RNA in situ); 2 more
- CG11241 (uncharacterized protein): (embryonic stage 15, RNA in situ); (embryonic stage 16, RNA in situ); 2 more
- CG12268 (uncharacterized protein): (embryonic stage 14, RNA in situ); (embryonic stage 15, RNA in situ); 2 more
- CG14787 (uncharacterized protein): (embryonic stage 14, RNA in situ); (embryonic stage 15, RNA in situ); 2 more
- CG1764 (uncharacterized protein): (embryonic stage 14, RNA in situ); (embryonic stage 15, RNA in situ); 2 more
- CG33281 (uncharacterized protein): (embryonic stage 13, RNA in situ); (embryonic stage 16, RNA in situ); 2 more
- CG4586 (uncharacterized protein): (embryonic stage 16, RNA in situ); (embryonic stage 14, RNA in situ); 2 more
- CG4679 (uncharacterized protein): (embryonic stage 14, RNA in situ); (embryonic stage 13, RNA in situ); 2 more
- CG4702 (uncharacterized protein): (embryonic stage 15, RNA in situ); (embryonic stage 13, RNA in situ); 2 more
- CG6178 (uncharacterized protein): (embryonic stage 15, RNA in situ); (embryonic stage 13, RNA in situ); 2 more
- CG6337 (uncharacterized protein): (embryonic stage 13, RNA in situ); (embryonic stage 16, RNA in situ); 2 more
- CG8635 (uncharacterized protein): (embryonic stage 13, RNA in situ); (embryonic stage 16, RNA in situ); 2 more
- CG8850 (uncharacterized protein): (embryonic stage 15, RNA in situ); (embryonic stage 13, RNA in situ); 2 more
- CG9568 (uncharacterized protein): (embryonic stage 14, RNA in situ); (embryonic stage 16, RNA in situ); 2 more
- CG9799 (uncharacterized protein): (embryonic stage 13, RNA in situ); (embryonic stage 15, RNA in situ); 2 more
- Cyp49a1 (Cytochrome P450 49a1): (embryonic stage 13, RNA in situ); (embryonic stage 16, RNA in situ); 2 more
- Cyp6w1 (Cytochrome P450 6w1): (third instar larval stage, RNA in situ) PMID:19289821
- Cyt-c-p (Cytochrome c proximal): (embryonic stage 14, RNA in situ); (embryonic stage 13, RNA in situ); 2 more
- Delta (delta): (embryonic stage 16, RNA in situ); (embryonic stage 13, RNA in situ); 2 more
- Dgk (Diacyl glycerol kinase): (embryonic stage 13, RNA in situ); (embryonic stage 15, RNA in situ); 2 more
- fkh (fork head): (embryonic stage 13, RNA in situ); (embryonic stage 15, RNA in situ); 2 more
- Gdh (Glutamate dehydrogenase): (embryonic stage 14, RNA in situ); (embryonic stage 15, RNA in situ); 2 more
- geminin (geminin): (embryonic stage 15, RNA in situ); (embryonic stage 16, RNA in situ); 2 more
- IP3K2 (Inositol 1,4,5-triphosphate kinase 2): (embryonic stage 15, RNA in situ); (embryonic stage 16, RNA in situ); 2 more
- kraken (kraken): (embryonic stage 15, RNA in situ); (embryonic stage 16, RNA in situ); 2 more
- ND-23 (NADH dehydrogenase (ubiquinone) 23 kDa subunit): (embryonic stage 15, RNA in situ); (embryonic stage 16, RNA in situ); 2 more
- P32 (P32): (embryonic stage 14, RNA in situ); (embryonic stage 16, RNA in situ); 2 more
- PolD1 (DNA polymerase delta subunit 1): (embryonic stage 16, RNA in situ); (embryonic stage 14, RNA in situ); 2 more
- Roe1 (Roe1): (embryonic stage 16, RNA in situ); (embryonic stage 15, RNA in situ); 2 more
- Snp (Snipper): (embryonic stage 13, RNA in situ); (embryonic stage 16, RNA in situ); 2 more
- Sugb (Sugar baby): (embryonic stage 14, RNA in situ); (embryonic stage 15, RNA in situ); 2 more
- ZnT35C (Zinc transporter 35C): (embryonic stage 13, RNA in situ); (embryonic stage 15, RNA in situ); 2 more

Identifier: FBbt:00005640
Parent terms: is a embryonic Malpighian tubule segment; is a main segment of Malpighian tubule
